Organism: Mus musculus
Source: MSigDB 2026.2.Mm, GO biological process

Members (940):
Abcb6, Abcb7, Abcb8, Abcc2, Abcc5, Abcc8, Abcc9, Abl1, Ace, Actn2, Adcyap1, Adcyap1r1, Adora1, Adora2a, Adrb1, Adrb2, Afg3l2, Ager, Agrn, Agt, Agtr1a, Ahcyl1, Ahr, Akap5, Akap6,
Akap7, Akt1, Akt2, Akt3, Alg10, Amigo1, Ank2, Ank3, Ankrd22, Ano6, Ano9, Anxa5, Anxa6, Ap3b1, Ap3b2, Ap3d1, Aplnr, App, Aqp1, Aqp2, Arf1, Arhgap1, Arln, Arrb2, Asic1,
Asic2, Asic3, Asic4, Asic5, Asph, Atf4, Atg5, Atox1, Atp12a, Atp13a4, Atp1a1, Atp1a2, Atp1a3, Atp1a4, Atp1b1, Atp1b2, Atp1b3, Atp1b4, Atp2a1, Atp2a2, Atp2a3, Atp2b1, Atp2b2, Atp2b3, Atp2b4,
Atp2c1, Atp2c2, Atp4a, Atp4b, Atp6v1b1, Atp7a, Atp7b, B2m, Bak1, Bax, Bcl2, Bdkrb1, Best1, Bhlha15, Bin1, Bmp4, Bpifa1, Bpifa5, C2cd6, Cab39, Cabp1, Cachd1, Cacna1a, Cacna1b, Cacna1c,
Cacna1d, Cacna1e, Cacna1f, Cacna1g, Cacna1h, Cacna1i, Cacna1s, Cacna2d1, Cacna2d2, Cacna2d3, Cacna2d4, Cacnb1, Cacnb2, Cacnb3, Cacnb4, Cacng1, Cacng2, Cacng3, Cacng4, Cacng5, Cacng6, Cacng7, Cacng8, Calca, Calcrl,
Calhm1, Calhm2, Calm1, Calm2, Calm3, Calml3, Camk2a, Camk2b, Camk2d, Camk2g, Capn3, Cask, Casq1, Casq2, Casr, Catsper1, Catsper2, Catsper3, Catsper4, Cav1, Cav3, Cbarp, Ccdc51, Cckar, Ccl19,
Ccl2, Ccl21a, Ccl21b, Ccl3, Ccl5, Ccl8, Ccn2, Ccr1, Ccr1l1, Ccr5, Ccr7, Cd19, Cd4, Cd63, Cd84, Cdh23, Cdk2, Cdk5, Cdkn1b, Cemip, Cftr, Chd7, Cherp, Chp1, Chp2,
Chrna1, Chrna2, Chrna3, Chrna4, Chrna5, Chrna6, Chrna7, Chrna9, Chrnb1, Chrnb2, Chrnb3, Chrnb4, Chrnd, Chrne, Chrng, Cldn16, Clec4b1, Cltc, Cnga1, Cnga2, Cnga3, Cnga4, Cngb1, Cnksr3, Cnnm2,
Cnnm4, Cntn1, Commd1, Commd3, Coro1a, Cpox, Cracr2a, Cracr2b, Crbn, Creb3, Crh, Crhr2, Ctnnb1, Cul3, Cx3cl1, Cxcl1, Cxcl10, Cxcl12, Cxcl9, Cxcr3, Cxcr4, Cyba, Cybc1, Cyp27b1, Cysltr1,
Ddit3, Dhrs7c, Diaph1, Dlg1, Dmd, Dmpk, Dnm1l, Dnm2, Dpp10, Dpp6, Drd1, Drd2, Drd3, Dspp, Dysf, Edn1, Edn3, Ednra, Ednrb, Efhb, Egf, Epb41, Epm2a, Epo, Eppin,
Erln, Ero1a, F2, F2r, F2rl3, Faim2, Fasl, Fbxo11, Fcrl5, Ffar1, Fgf12, Fgf13, Fgf14, Fgf2, Fhl1, Fkbp1a, Fkbp1b, Fkbp4, Flna, Flvcr1, Flvcr2, Fmr1, Ftdc1, Ftdc2, Fth1,
Fthl17a, Fthl17b, Fthl17c, Fthl17e, Fthl17f, Ftl1, Ftmt, Fxn, Fxyd1, Fxyd2, Fxyd3, Fxyd4, Fxyd5, Fxyd6, Fxyd7, Fyn, G6pd2, G6pdx, Gas6, Gcg, Gck, Ghitm, Gimap3, Gimap5, Gja1,
Gja4, Gja5, Gjc2, Glp1r, Gnai2, Gnao1, Gnaq, Gnas, Gnb2, Gp1ba, Gp1bb, Gp5, Gp9, Gpd1l, Gper1, Gpm6a, Gpr35, Gpr39, Gramd2a, Grin1, Grin2a, Grin2b, Grin2c, Grin2d, Grin3a,
Grin3b, Grina, Grm6, Grm7, Grxcr1, Gstm7, Gsto1, Guca2b, Hamp, Hamp2, Hbp1, Hcn1, Hcn2, Hcn3, Hcn4, Hcrt, Heph, Hes1, Hfe, Hif1a, Homer1, Homer2, Homer3, Hpn, Hpx,
Hrc, Hrh1, Hsd3b2, Hsd3b3, Hsd3b6, Hspa9, Htr2a, Htr2b, Htr2c, Htr3a, Htr3b, Ibtk, Icam1, Ifng, Igf1, Ikbkb, Il13, Il16, Inhca, Inpp5k, Iscu, Isl1, Itgav, Itgb3, Itpr1,
Itpr2, Itpr3, Itpripl1, Jak3, Jph3, Jph4, Jsrp1, Kcna1, Kcna10, Kcna2, Kcna3, Kcna4, Kcna5, Kcna6, Kcna7, Kcnab1, Kcnab2, Kcnab3, Kcnb1, Kcnb2, Kcnc1, Kcnc2, Kcnc3, Kcnc4, Kcnd1,
Kcnd2, Kcnd3, Kcne1, Kcne2, Kcne3, Kcne4, Kcne5, Kcnf1, Kcng1, Kcng2, Kcng3, Kcng4, Kcnh1, Kcnh2, Kcnh3, Kcnh4, Kcnh5, Kcnh6, Kcnh7, Kcnh8, Kcnip1, Kcnip2, Kcnip3, Kcnip4, Kcnj1,
Kcnj10, Kcnj11, Kcnj12, Kcnj13, Kcnj14, Kcnj15, Kcnj16, Kcnj2, Kcnj3, Kcnj4, Kcnj5, Kcnj6, Kcnj8, Kcnj9, Kcnk1, Kcnk10, Kcnk12, Kcnk13, Kcnk15, Kcnk16, Kcnk18, Kcnk2, Kcnk3, Kcnk4, Kcnk5,
Kcnk6, Kcnk7, Kcnk9, Kcnma1, Kcnmb1, Kcnmb2, Kcnmb3, Kcnmb4, Kcnn1, Kcnn2, Kcnn3, Kcnn4, Kcnq1, Kcnq2, Kcnq3, Kcnq4, Kcnq5, Kcnrg, Kcns1, Kcns2, Kcns3, Kcnt1, Kcnt2, Kcnu1, Kcnv1,
Kcnv2, Kel, Kif5b, Klhl3, Large1, Lck, Lcn2, Letm1, Letm2, Lgals3, Lhcgr, Lilra5, Lime1, Lmtk2, Lpar3, Lrp2, Lrrc26, Lrrc38, Lrrc52, Lrrc55, Ltf, Lyn, Maged2, Magt1, Maip1,
Map3k7, Mchr1, Mcoln1, Mcoln2, Mcoln3, Mcu, Mcub, Mcur1, Meltf, Mettl21c, Mfsd4b5, Micu1, Micu2, Micu3, Mllt6, Mmgt1, Mmgt2, Mrln, Mrs2, Ms4a1, Ms4a2, Mt3, Mtnr1b, Myb, Mylk,
Myo1b, Nalcn, Nalf1, Ncs1, Ndfip1, Ndfip2, Nectin1, Nedd4, Nedd4l, Nfatc1, Nfatc3, Ngf, Nherf1, Nipa1, Nipa2, Nipal1, Nipal2, Nipal3, Nipal4, Nkain1, Nkain2, Nkain3, Nkain4, Nkx2-5, Nol3,
Nos1, Nos3, Nppa, Npsr1, Nsf, Ntsr1, Oga, Opa1, Oprd1, Oprk1, Oprl1, Oprm1, Orai1, Orai2, Orai3, Osr1, Oxsr1, P2rx1, P2rx2, P2rx3, P2rx4, P2rx5, P2rx6, P2rx7, P2ry12,
P2ry6, Pacsin3, Panx1, Panx3, Pawr, Pcsk9, Pde4b, Pde4d, Pdgfb, Pdgfrb, Pdpk1, Per1, Pgrmc2, Pik3c2a, Pik3cg, Pkd1, Pkd1l1, Pkd1l2, Pkd1l3, Pkd2, Pkd2l1, Pkd2l2, Pkdrej, Plcb1, Plcb2,
Plcb3, Plcb4, Plce1, Plcg1, Plcg2, Plch1, Plch2, Plcl1, Plcl2, Plcz1, Pln, Plp1, Plpp4, Pml, Ppp3ca, Ppp3cb, Ppp3cc, Ppp3r1, Ppp3r2, Prkca, Prkcb, Prkce, Prkd1, Prnp, Prss30,
Prss8, Psen1, Psen2, Pten, Ptgdr2, Ptger3, Ptgs2, Ptk2b, Ptpn22, Ptpn3, Ptpn6, Ptprc, Rab11b, Ramp1, Ramp2, Ramp3, Rangrf, Rapgef3, Rcvrn, Rem1, Rep15, Rgs4, Rgs7, Rgs9, Rhoa,
Ryr1, Ryr2, Ryr3, Saraf, Scara5, Scn10a, Scn11a, Scn1a, Scn1b, Scn2a, Scn2b, Scn3a, Scn3b, Scn4a, Scn4b, Scn5a, Scn7a, Scn8a, Scn9a, Scnn1a, Scnn1b, Scnn1g, Sec61a1, Selenok, Selenon,
Serpine1, Serpine2, Sestd1, Sfxn1, Sgk1, Sik1, Slc11a1, Slc11a2, Slc12a1, Slc12a2, Slc12a3, Slc12a4, Slc12a5, Slc12a6, Slc12a7, Slc12a8, Slc12a9, Slc13a1, Slc13a2, Slc13a3, Slc13a4, Slc13a5, Slc17a1, Slc17a2, Slc17a3,
Slc17a4, Slc17a6, Slc17a7, Slc17a8, Slc1a1, Slc1a3, Slc20a1, Slc20a2, Slc22a17, Slc23a1, Slc24a1, Slc24a2, Slc24a3, Slc24a4, Slc24a5, Slc25a23, Slc25a25, Slc25a28, Slc25a37, Slc28a3, Slc30a1, Slc30a10, Slc30a2, Slc30a3, Slc30a4,
Slc30a5, Slc30a6, Slc30a7, Slc30a8, Slc30a9, Slc31a1, Slc31a2, Slc34a1, Slc34a2, Slc34a3, Slc35g1, Slc38a1, Slc38a2, Slc38a4, Slc38a5, Slc38a7, Slc39a1, Slc39a10, Slc39a11, Slc39a12, Slc39a13, Slc39a14, Slc39a2, Slc39a3, Slc39a4,
Slc39a5, Slc39a6, Slc39a7, Slc39a8, Slc39a9, Slc40a1, Slc41a1, Slc41a2, Slc41a3, Slc46a1, Slc46a3, Slc48a1, Slc4a10, Slc4a11, Slc4a4, Slc4a5, Slc4a7, Slc4a8, Slc4a9, Slc5a1, Slc5a10, Slc5a11, Slc5a12, Slc5a2, Slc5a3,
Slc5a4a, Slc5a4b, Slc5a5, Slc5a6, Slc5a8, Slc5a9, Slc6a1, Slc6a11, Slc6a12, Slc6a13, Slc6a14, Slc6a15, Slc6a16, Slc6a17, Slc6a18, Slc6a19, Slc6a2, Slc6a20a, Slc6a20b, Slc6a21, Slc6a3, Slc6a4, Slc6a5, Slc6a6, Slc6a7,
Slc6a8, Slc6a9, Slc8a1, Slc8a2, Slc8a3, Slc8b1, Slc9a1, Slc9a2, Slc9a3, Slc9a4, Slc9a5, Slc9a6, Slc9a7, Slc9a8, Slc9a9, Slc9b2, Slc9c1, Slco2b1, Slmap, Sln, Smdt1, Snap25, Snca, Snta1, Snx27,
Snx3, Spg11, Spg7, Spink1, Sptbn4, Sri, Srl, Stc1, Stc2, Steap2, Steap3, Steap4, Stim1, Stim2, Stimate, Stk39, Strit1, Sumo1, Tesc, Tfr2, Tfrc, Tgfb1, Tgfb2, Thy1, Timd2,
Tlr9, Tmbim1, Tmbim4, Tmbim6, Tmc1, Tmc2, Tmco1, Tmco3, Tmem163, Tmem165, Tmem168, Tmem175, Tmem37, Tmem38a, Tmem38b, Tmem43, Tmem65, Tmem94, Tmx1, Tpcn1, Tpcn2, Trdn, Trem2, Trf, Trpa1,
Trpc1, Trpc2, Trpc3, Trpc4, Trpc5, Trpc6, Trpc7, Trpm1, Trpm2, Trpm3, Trpm4, Trpm5, Trpm6, Trpm7, Trpm8, Trpv1, Trpv2, Trpv3, Trpv4, Trpv5, Trpv6, Tsc1, Tspan13, Tspan18, Tspo,
Tusc3, Ubash3b, Ubqln1, Ubr3, Ucn, Ucp2, Umod, Unc79, Unc80, Usp2, Vdac1, Vdr, Vip, Vmn2r19, Vmn2r20, Vmn2r21, Vmn2r22, Vmn2r23, Vmn2r24, Vmn2r53, Vmn2r54, Vmn2r55, Vmn2r56, Vmn2r80, Vmn2r81,
Vps4b, Wfs1, Wnk1, Wnk2, Wnk3, Wnk4, Wnt3a, Wwp2, Xcl1, Xcr1, Ywhae, Ywhah, Zdhhc13, Zfas1, Zmpste24

Gene set: GOBP_METAL_ION_TRANSPORT
metal ion transport
Exact source: GO:0030001
